Cfap65
Mus musculus, miEAA, miRTarBase mature

microRNAs (9):
mmu-miR-1946b, mmu-miR-329-3p, mmu-miR-362-3p, mmu-miR-466f-3p, mmu-miR-466q, mmu-miR-467f, mmu-miR-669c-3p, mmu-miR-6955-3p, mmu-miR-8111
